# doxorubicin metabolic process

Organism: Gallus gallus
Source: Gene Ontology annotations
Aspect: biological process
Evidence codes: IEA electronic annotation

The chemical reactions and pathways involving doxorubicin, an anthracycline antibiotic, used in cancer chemotherapy.

Genes annotated directly (1):
- AKR1A1 (aldo-keto reductase family 1 member A1): involved in, IEA

Identifier: GO:0044598
Parent terms: is a glycoside metabolic process; is a polyketide metabolic process; is a primary alcohol metabolic process; is a ketone metabolic process; is a tertiary alcohol metabolic process
